# cfa-miR-96

Organism: Canis lupus familiaris
Source: miRDB v6.0
Method: targets predicted by MirTarget, scored from 50 to 100; a score above 80 is most likely real

Predicted targets, score 80 to 90 (81):
- ADGRL2 (adhesion G protein-coupled receptor L2)
- AHR (aryl hydrocarbon receptor)
- ANKIB1 (ankyrin repeat and IBR domain containing 1)
- ANKLE2 (ankyrin repeat and LEM domain containing 2)
- ARHGAP24 (Rho GTPase activating protein 24)
- ARHGAP6 (Rho GTPase activating protein 6)
- BICC1 (BicC family RNA binding protein 1)
- BRWD3 (bromodomain and WD repeat domain containing 3)
- CALCR (calcitonin receptor)
- CBLIF (cobalamin binding intrinsic factor)
- CNTN6 (contactin 6)
- CREB3L2 (cAMP responsive element binding protein 3 like 2)
- DCUN1D1 (defective in cullin neddylation 1 domain containing 1)
- DEPTOR (DEP domain containing MTOR interacting protein)
- DNAAF9 (dynein axonemal assembly factor 9)
- DSC1 (desmocollin 1)
- ELL (elongation factor for RNA polymerase II)
- ELMO1 (engulfment and cell motility 1)
- EVI5 (ecotropic viral integration site 5)
- FOXO4 (forkhead box O4)
- FRMD5 (FERM domain containing 5)
- GALNT2 (polypeptide N-acetylgalactosaminyltransferase 2)
- GEMIN5 (gem nuclear organelle associated protein 5)
- GNAI3 (G protein subunit alpha i3)
- GNE (glucosamine (UDP-N-acetyl)-2-epimerase/N-acetylmannosamine kinase)
- GRHL2 (grainyhead like transcription factor 2)
- HOXA5 (homeobox A5)
- HOXA9 (homeobox A9)
- INO80D (INO80 complex subunit D)
- JMJD1C (jumonji domain containing 1C)
- KDELR2 (KDEL endoplasmic reticulum protein retention receptor 2)
- KLHL38 (kelch like family member 38)
- KLHL7 (kelch like family member 7)
- LAMC1 (laminin subunit gamma 1)
- LIPH (lipase H)
- LOC478984 (low affinity immunoglobulin gamma Fc region receptor III)
- MACIR (macrophage immunometabolism regulator)
- MAP2K1 (mitogen-activated protein kinase kinase 1)
- MAP2K3 (mitogen-activated protein kinase kinase 3)
- MGAT2 (alpha-1,6-mannosyl-glycoprotein 2-beta-N-acetylglucosaminyltransferase)
- MIEN1 (migration and invasion enhancer 1)
- MORF4L2 (mortality factor 4 like 2)
- NPTX2 (neuronal pentraxin 2)
- OVOL1 (ovo like transcriptional repressor 1)
- OXGR1 (oxoglutarate receptor 1)
- PARD3B (par-3 family cell polarity regulator beta)
- PHYHIPL (phytanoyl-CoA 2-hydroxylase interacting protein like)
- PIK3CA (phosphatidylinositol-4,5-bisphosphate 3-kinase catalytic subunit alpha)
- PPM1L (protein phosphatase, Mg2+/Mn2+ dependent 1L)
- PPP4R3A (protein phosphatase 4 regulatory subunit 3A)
- PRRG3 (proline rich and Gla domain 3)
- PRRT3 (proline rich transmembrane protein 3)
- PRRX1 (paired related homeobox 1)
- PTP4A1 (protein tyrosine phosphatase 4A1)
- PURA (purine rich element binding protein A)
- RAB3C (RAB3C, member RAS oncogene family)
- RARG (retinoic acid receptor gamma)
- RASGRP3 (RAS guanyl releasing protein 3)
- RASSF8 (Ras association domain family member 8)
- RGS2 (regulator of G protein signaling 2)
- SERPINB2 (serpin family B member 2)
- SESN3 (sestrin 3)
- SFXN2 (sideroflexin 2)
- SLC22A5 (solute carrier family 22 member 5)
- SLC26A9 (solute carrier family 26 member 9)
- SLCO3A1 (solute carrier organic anion transporter family member 3A1)
- SOX6 (SRY-box transcription factor 6)
- SPAST (spastin)
- ST6GALNAC3 (ST6 N-acetylgalactosaminide alpha-2,6-sialyltransferase 3)
- STX5 (syntaxin 5)
- TDRD6 (tudor domain containing 6)
- TMEM198 (transmembrane protein 198)
- TTPAL (alpha tocopherol transfer protein like)
- UNC13C (unc-13 homolog C)
- UNC5D (unc-5 netrin receptor D)
- WDR82 (WD repeat domain 82)
- YIPF4 (Yip1 domain family member 4)
- ZEB1 (zinc finger E-box binding homeobox 1)
- ZFAND5 (zinc finger AN1-type containing 5)
- ZNF609 (zinc finger protein 609)
- ZPBP (zona pellucida binding protein)

Predicted targets, score 90 to 100 (51):
TAC1, CYRIB, ADGRB3, RAPGEF4, ZBTB41, ZFP36L1, PRTG, B4GALNT1, MTOR, SLC39A1, TRIB3, CDH20, GBP5, RALGPS1, PLCB4, MED1, DGKH, FEM1B, SLC1A1, CTDSP1, GCNT1, CHIC1, MTSS1, C25H2orf72, VAT1L,
SLC16A9, PNPLA8, SH3BP5, HOOK3, LRRC7, REV1, TC2N, PHF20L1, MAP3K3, C4H5orf22, PRKCE, CHST10, SLC9A4, IFT88, ITPR1, NTN4, SIN3B, SLF2, EZR, PLPPR4, NEXMIF, SLC35F5, ST8SIA3, HBEGF, FOXF2,
NUS1

Transcript models since retired from RefSeq, score 80 or more (267):
XM_003431781 XM_014114405 XM_014106321 XM_014112812 XM_014110983 XM_003435472 XM_014122698 XM_014114397 XM_544689 XM_014122680 XM_005638181 XM_857314 XM_014109626 XM_014114901 XM_014119424 XM_014118119 XM_005632016 XM_014114906 XM_014108310 XM_005626020 XM_005621919 XM_014111020 XM_014111812 XM_014115714 XM_014106891
XM_844926 XM_014109627 XM_005626927 XM_005632017 XM_014115622 XM_005628995 XM_014116603 XM_005621922 XM_014122686 XM_014119051 XM_014111710 XM_005640572 XM_014121070 XM_549199 XM_005628534 XM_540136 XM_014114394 XM_014118118 XM_014122689 XM_014122694 XM_537352 XM_005627936 XM_005615843 XM_014110584 XM_014114399
XM_014113873 XM_853513 XM_005636781 XM_014114809 XM_014107330 XM_005622987 XM_014107326 XM_014112814 XM_014111609 XM_014121705 XM_014122687 XM_014112829 XM_014122693 XM_014122685 XM_014113871 XM_005628505 XM_003639218 XM_014114904 XM_014117881 XM_014106319 XM_539154 XM_014111813 XM_014119420 XM_005641707 XM_538883
XM_535407 XM_005634272 XM_005641174 XM_014119148 XM_005627035 XM_014111168 XM_014119780 XM_005634849 XM_014119857 XM_547269 XM_014114395 XM_014107334 XM_014114398 XM_014119423 XM_014119422 XM_005628506 XM_005641102 XM_005640107 XM_014116866 XM_014110988 XM_014111629 XM_014119421 XM_533554 XM_014121985 XM_005626928
XM_005628336 XM_014110987 XM_014115724 XM_005637629 XM_014114416 XM_547339 XM_014108422 XM_014109496 XM_005628961 XM_014112260 XM_014119778 XM_014118936 XM_014118028 XM_536493 XM_014122696 XM_005641170 XM_005629486 XM_014110688 XM_014119425 XM_848986 XM_005641507 XM_014122728 XM_844298 XM_014114393 XM_014122699
XM_014110686 XM_005634032 XM_014110985 XM_014111610 XM_014108703 XM_014114993 XM_014118601 XM_005638494 XM_851068 XM_014117509 XM_014119419 XM_014110989 XM_005628657 XM_005617274 XM_005631305 XM_005634031 XM_014110986 XM_005622295 XM_005617582 XM_003433204 XM_014110984 XM_014116765 XM_014112828 XM_005638154 XM_014109628
XM_014122700 XM_014115623 XM_546056 XM_014111856 XM_005634274 XM_014119697 XM_014108555 XM_014121069 XM_005632019 XM_014106300 XM_014114905 XM_014114401 XM_005625548 XM_014106318 XM_005628533 XM_005621925 XM_005626938 XM_014106299 XM_014110429 XM_014110962 XM_014114902 XM_014114415 XM_005642445 XM_014112757 XM_014122688
XM_005618004 XM_536141 XM_005640869 XM_014119782 XM_005627037 XM_005641706 XM_014108337 XM_005615963 XM_005637190 XM_014106573 XM_005633698 XM_014107337 XM_855641 XM_014121706 XM_005628621 XM_014114403 XM_005638180 XM_005639442 XM_014121960 XM_014122682 XM_005627937 XM_005638164 XM_014114407 XM_014106258 XM_014118640
XM_014121460 XM_014119781 XM_014118639 XM_014121984 XM_005627429 XM_014118606 XM_005641169 XM_005618895 XM_005640317 XM_014106317 XM_014109271 XM_014122678 XM_005627039 XM_005641708 XM_014122679 XM_548027 XM_014122697 XM_014111573 XM_014118027 XM_005641171 XM_014122690 XM_005627034 XM_014114396 XM_532322 XM_014110961
XM_005632018 XM_014114893 XM_014114400 XM_014114195 XM_014116554 XM_014111857 XM_003435650 XM_005633934 XM_014119779 XM_005634273 XM_014122691 XM_005622809 XM_014110981 XM_005626808 XM_014117997 XM_005628962 XM_014114402 XM_014110050 XM_014121072 XM_014122695 XM_542722 XM_014114406 XM_014117512 XM_014114795 XM_005617581
XM_005628994 XM_014113872 XM_014117495 XM_014115625 XM_014122692 XM_005634850 XM_005633933 XM_014117517 XM_005617273 XM_014120046 XM_844167 XM_014110982 XM_014122701 XM_005617580 XM_846336 XM_014110689 XM_005627426
